# SP1

Organism: Homo sapiens
Source: Harmonizome dataset JASPAR Predicted Transcription Factor Targets
Set type: transcription factor
Association: target gene-transcription factor associations predicted using known transcription factor binding site motifs
Measurement: association by computational motif search

Sp1 transcription factor. The protein encoded by this gene is a zinc finger transcription factor that binds to GC-rich motifs of many promoters. The encoded protein is involved in many cellular processes, including cell differentiation, cell growth, apoptosis, immune responses, response to DNA damage, and chromatin remodeling. Post-translational modifications such as phosphorylation, acetylation, glycosylation, and proteolytic processing significantly affect the activity of this protein, which can be an activator or a repressor. Three transcript variants encoding different isoforms have been found for this gene. [provided by RefSeq, Nov 2014] (NCBI Entrez Gene Database, 6667)

Genes (1395):
ANKRD10, NMT2, KANSL1, HAS3, KLHL32, DPYSL4, SAP130, RBBP7, POU3F1, CCND3, MGAT3, TSPAN6, KCNH2, LARGE1, ALS2CL, LRRFIP1, RTN4, BACH2, EHBP1L1, MAZ, MAPK12, BRPF1, TCF3, ZFTA, HP1BP3,
FBXW7, GGA1, RALY, DNAJB5, PRRX2, DUSP15, FARS2, SCRIB, IRS1, TBX2, BAD, AXIN1, INTS11, MSH6, EPHX3, TRAM2, PLCB3, ADAMTS7, H3-3A, C2CD4C, C8orf82, CACNA1C, TSR1, CEP170B, CUL4A,
DUSP4, LFNG, HES4, MAD2L2, GPR153, LRRC4B, LRRC4, DNMT3L, HVCN1, ATG4B, KIF1A, PLPPR3, DUX4L2, HOXA1, GNAZ, CBX7, ADGRL1, GPR161, TRABD, RCOR2, RHEB, PLA2G3, UBTF, GRID1, HMX1,
SEMA5A, TENT4A, TNFAIP3, GRIN2C, HEY2, TNK2, KIF21B, SH3KBP1, JMJD8, MROH1, DOK5, SYNCRIP, HMG20A, EGLN2, NFIC, PNMA2, TBKBP1, HAGHL, FGF21, ATXN7, TMED5, GNB1, SRR, NACC2, ARV1,
KCNJ11, CASP9, CHPF, CITED2, STUB1, ARID3A, PHF13, ODC1, ATP8B3, LHX3, SLC6A3, PITRM1, FGF8, TMEM38A, OPRL1, CCNY, NEO1, NDUFA11, ADGRB2, RRAS2, RAB40C, RELN, ASMTL, ARHGEF40, THPO,
CLCN2, GPRIN1, HDHD3, NR3C1, HRAS, CADM4, ZNF514, SLC25A22, CDK3, ZFPM2, FERMT2, RGS20, DUSP7, USP25, FARP2, MRPL41, NQO2, ZNF566, QSOX2, EEFSEC, RARG, KNDC1, CACNA1H, KCNQ2, CYP1B1,
ZNF276, WDR45B, VIPR2, JPH3, ZNF367, ASPG, UBE2I, RIPOR1, SPIRE2, SKIL, KCNH6, SLC23A2, FAAP20, RFX4, FOXF1, CCDC85C, TOX, IRF1, USP34, RBFOX2, CFAP97D1, FGFR3, MYADM, DUX4L5, PLEKHO2,
HRH3, BRI3, ZHX1, CCNE2, TTLL12, SH3BP4, SLC66A3, PNPLA7, BICDL1, FASTKD1, TBC1D24, TMEM74B, TXNDC5, MARCKSL1, TSHZ3, MSL3, EBF3, BRSK2, AMMECR1L, DENND3, KIAA1958, HES6, BDNF, ZNF768, PDE9A,
KCNJ4, CACNA1D, POLE, PCID2, NXNL2, KREMEN2, NSD1, ELAVL2, CEP43, ADCK2, TSEN54, SPTBN4, GATA3, C9orf163, RBFA, SP1, NDRG4, FOXO1, CCDC78, PFKL, KLF12, KRABD3, NIBAN2, HPCAL1, SNAP25,
MIDN, ZFP36, CCNQ, PWWP2B, SCMH1, ABCG1, PHPT1, ZCWPW1, FRMD6, REEP6, BLVRB, HMGA1, NKD1, METTL23, GNG4, EMILIN1, PFN1, ACVR1, MAFA, NIFK, DNPEP, CALM1, ISLR2, KCNH3, KDM2A,
ANKRD50, WNT4, QKI, NR4A3, ARHGAP21, KLF11, MADCAM1, BBC3, KHDRBS3, KREMEN1, DDR1, RPS6KA2, GGN, CORO1C, SP3, PAK1, MEF2A, CDK8, RREB1, CMIP, CLTCL1, CNOT6L, CLN8, FOSL2, CRLF1,
GINS2, RNF126, PDE5A, KCNIP2, USF2, LSM5, POFUT2, DRD2, FZD5, CYBA, APH1B, PRKCE, DYRK2, AGO2, TMEM52, MCOLN2, PKDCC, MMD2, KCNH8, MSI2, ABTB1, LOXL3, TSPAN9, MED13L, SLC12A7,
AEBP1, PPP1R1B, VEGFB, TEAD3, AMDHD2, POLR2G, F8A1, DGKD, EFNA1, ICOSLG, PCBP4, UBIAD1, CBFA2T3, PER3, ALX3, HEBP1, EP300, VGF, CCNK, CUX1, SIRT3, FBXL15, PLCXD1, PROSER3, EEF1D,
TSC22D1, SOX11, FAM20C, SSTR5, PSMG2, PLXNB2, ZNF696, CAMK1D, EN2, NPAS1, CCDC40, HELZ, UBTD1, SIM2, MNX1, CSNK1G2, SLC35C1, IFT25, ULK1, FGFRL1, SH3PXD2B, RBPMS2, HS6ST1, EML3, OTX1,
FARP1, SYT7, RAB43, JAKMIP1, PAXIP1, SRMS, DUX4L4, METTL26, INSYN2A, ASPHD1, KCNK13, REV3L, DOCK9, HES3, CDCA4, PDE4A, AGPAT3, CTDSP1, ANKRD35, RXRA, ACVR2B, IQSEC1, NPC2, FZD10, OVOL1,
APLP2, PHF7, STMN1, F8, GAREM2, GRB7, KCNB2, CTNNA1, UBTD2, VCY, GPR157, ZFP41, USB1, SERTAD3, KIAA0930, DVL1, ABL1, CERS4, PHF10, TMEM198, GFRA2, ICE1, CLMN, FAM86C1P, NSD2,
ZHX1-C8orf76, WNT9B, EGR3, B4GALT2, DUX4L8, TUBB4A, RGS9BP, PIGQ, TMEM87B, RTKN, UBQLN4, GALE, ADRA2C, KCNQ4, ADARB1, CEBPB, DAGLA, DUX4, FNDC3B, PDE10A, PODXL, SUN2, HDAC11, GRIK3, ABCD1,
ABO, ZNF135, ISCA2, NDRG2, BHLHE23, SLC2A11, HSPG2, PTMA, NRXN2, INTS6, SPIB, DLL4, ALKAL2, GLI3, TBL2, ACE, HNRNPDL, SMPD4, BACH1, RGMA, BBLN, KMT5B, PDGFA, ZFP36L2, PHLDA2,
MS4A12, TCF7, ZFP28, NAT14, CDH15, CBS, TMEM131L, EFNA4, IFT81, SLC9A3, ZNF592, PSME2, DNAI1, SEC16A, GPR155, HIC1, POLR2L, ERBIN, EEF1A2, FHOD1, DGKQ, HPCA, SLC75A1, WIPI1, PRKCZ,
ARHGEF17, ELF4, TOX2, BCL3, GDF11, NLK, DNAJB1, IGF2BP1, FAM120A, SF3B6, PRDM16, EFHD2, AIG1, RAB2B, ABHD15, WDR81, EIF5, ST6GAL2, HCFC1, KMT2C, KLHDC7A, PRXL2B, GCNT3, TEF, SIVA1,
UBE2Q2, CPNE7, ZBED4, CCDC92, SMAD2, SQSTM1, NAA10, IGF2BP3, RNF213, IHH, PPARG, SCO2, LAMTOR2, SCN4B, CBX8, BRD3, SAMD14, ARHGEF11, FLNC, CNIH2, HGC6.3, SP5, RUSC1, CARM1, NIPA2,
HCN2, SPIRE1, CBX4, SLC7A10, FKBP2, SETD1B, TAFA5, INSM1, IGF2R, ARF1, TEAD4, CBX2, BAIAP3, RDH10, MEX3B, LSM14B, STK32C, TLE2, RETREG2, E2F8, TRAPPC8, IRX1, PXMP2, RCAN1, LRIG1,
CIC, NOVA2, TRIO, NUDT14, NBL1, SCML1, SMAD6, NAB2, POLR1G, NFE2L2, MAFF, BHLHA15, UBL4A, ACVR1B, RNF38, PAX6, TRAF3, GSE1, ZMIZ1, UHRF1, WDR90, WEE1, RAB22A, C2CD2, TP53I13,
CDH23, KASH5, CPNE5, SDK1, SNTG2, MMGT1, INSYN1, TMEM121, ADCY3, PHF1, MNT, IRX3, MYBL2, PRPF6, TMEM187, AMOT, CEBPA, PSD3, KLF10, KBTBD2, ACAP3, DMRT3, DIO3, RUNX1, NOXA1,
PTPN3, SNN, ACP1, CXCR4, CD82, C8orf33, CCNE1, IRF2BP2, HIC2, TRERF1, TSPAN4, DIDO1, IKBKG, ZNF200, NUDT8, ENTPD8, NKX6-2, PGR, FOXO3, ODF2, ZXDC, SPATA2L, TRAPPC2L, BSG, PRICKLE4,
AHNAK2, GAS6, OARD1, AGRN, KLHL26, ENO3, ANKRD12, KLF3, DLC1, NCOR2, COL18A1, RBM38, IL17RC, PSMA7, OTUB2, COG1, AUTS2, SOX7, SLAIN1, RASD2, MDK, H3C14, MYO1C, SHROOM2, WWC3,
DBP, IQGAP1, CERK, PUSL1, SPOCK2, MFSD11, DKK3, MYBPC2, MGAT4A, RBCK1, FZD4, ZNF664, ABCA3, CAPZB, ZBTB7B, TYMP, NOL4L, SESN1, ZNF480, DCPH1, CELF4, XRCC3, DPYSL2, SENP8, FIBCD1,
PTPRN2, SUSD2, GAS7, RNF170, PRR7, BARD1, CACNG6, SALL1, AKAP8, ARL4C, RAD54L, SETD3, TCFL5, NOTUM, MUC1, YWHAZ, LTBP4, PASD1, KIF26B, RNF32, PFKFB3, SMIM7, RASSF7, ZNF853, NFIL3,
RPL7, FAM221B, PLPP2, RAD21L1, CD151, RTF1, ANKRD28, BRCC3, INPPL1, PLAG1, SLC5A3, DLGAP4, NXN, ZNF516, SH3BP2, COL6A1, PHRF1, CCDC112, INCA1, BRMS1L, RNF157, CORO1B, SCUBE1, STAG3, NPTX1,
SPRED3, NXPH4, JUNB, CACNA1G, ESPN, PICALM, DRAP1, PUS1, PNCK, FBXL16, ANKRD27, MYO10, EIF4E3, IMPA2, FBXO33, SIN3A, STIM1, TMEM129, DUSP8, LRP3, TMEM141, PLXNA4, FAM86B1, DOT1L, GDPD5,
CDK5R1, SPMAP2, FGFR4, MEPCE, LENG9, PYY, GPR137, C1orf94, PKP3, NAB1, TLCD3A, NR1D2, VAV2, PLEKHG5, MMP25, ING5, BAP1, RASGRP2, MMP17, MED26, GNAQ, MRPL23, KLF13, RTN4RL1, SH2B3,
MAPK11, FAM53A, TTLL9, TVP23C, UFSP1, FHIP1A, LMTK1, PPP2R2A, NUMBL, LPAR2, CDH11, PIP5KL1, METRNL, ING1, CRYAB, WNT9A, ALDH1A3, SPHK1, PALM, RTN2, SKIDA1, SIX5, RAP1GAP, TAF8, CAMK2G,
FAH, HDLBP, RIMS2, LAMA5, IRX2-DT, DIPK2A, MRGBP, MANEAL, ACHE, TP73, AP2A2, KCNS3, SLC16A3, GALNT9, ZNF319, MRPS6, SLC19A1, PEX5, OPCML, ENOPH1, TBCD, SETD5, CDYL, GSTZ1, SGK1,
TMEM200B, CBL, TADA2A, PPP6R3, FAM50A, KHK, CASKIN1, GPS1, IRX2, RAP1GAP2, USP7, BICDL2, NRG3, PITX1, PIGZ, GFOD1, FASTK, CYGB, PLXNB1, MORC2, LIMS1, SEC14L5, PDPK1, CREBBP, LIMD2,
PKNOX1, CDC42BPB, BCL2, ARHGEF1, SEZ6L2, DIRAS1, HTT, SF1, ZEB1, SEMA3F, CEP95, TSPAN14, IZUMO4, EIF4G1, JUND, CYP20A1, SAMD4A, DYRK1A, SOX8, CACNA1B, HSD11B2, ACBD4, INAFM1, HOMER3, HIVEP2,
HIVEP1, PXDC1, SKI, CITED1, S1PR3, NFYB, SLC18A3, ZBTB24, LEPROT, RPUSD1, BEND3, PBX3, CTDSPL, LRRC37A3, ABHD11, CHTF8, SNRPD3, KCNMB4, EEF2KMT, EEIG1, ATAD3A, KAT6B, POLR2H, RASA4, ZCCHC14,
ABHD6, RBM24, CARHSP1, DGKE, ZIC3, NFATC1, C8orf58, RIPK2, MACF1, PPARA, SCRT1, AHDC1, MAGEA4, FAM131B, B4GALT4, CCK, TNNT2, CCDC148, LRRC24, GLB1L2, SOWAHC, DNAAF9, INPP5A, DLL1, MAOA,
VENTX, CTCFL, EOLA1, BID, CNPPD1, LSP1, TFEB, CYRIA, MEGF6, ZNF512B, BAHD1, FBXO11, KCTD15, ZBED1, INHBB, PJVK, GRSF1, TLE5, GRTP1, CAMSAP2, PRDX6, FLT4, NT5DC3, THEMIS2, OLFM2,
RFNG, PPDPF, PCSK4, RNF152, ST6GALNAC4, WSB2, NETO1, LMF2, HIP1, FPGS, ODAD1, RAC3, ZCCHC24, UAP1L1, ECI2, SETBP1, RHOG, NECAB2, DECR2, CDK9, ITIH5, OTOP2, BRF1, TGIF2-RAB5IF, AGPAT2,
HEY1, CREM, PHF21A, CCR10, PPP1R26, C8G, KCNC4, ST3GAL4, DCUN1D2, LIG1, NR2F6, SACK1H, TBL1XR1, ETFB, RAP1GDS1, PLCG1, CEP112, RALGDS, EMD, FIZ1, POU3F2, MRPL14, ONECUT2, PLEC, CRYZL1,
AK7, LINC02693, TEDC1, MBOAT7, AGAP3, PIM1, AAMDC, DNMT3B, SATB2, LOXL4, PTPA, ASAP3, NKX2-1, FNDC5, FOXN4, RIMKLB, KCNB1, MGAT4B, PRIMPOL, VPS9D1, ADCY1, ZBTB7A, SLC27A1, BAIAP2, SSBP3,
TRIM24, DNAJC16, MIA3, KCNC1, PLEKHG6, FASN, ADSS1, ENTPD2, MMP23B, CARD19, ZFPM1, TPPP, TVP23C-CDRT4, EMC6, SLC29A4, TMEM54, MBD3, SAMD11, TLCD1, COBL, BCOR, SHLD2, PRR5, PFKP, FHL1,
LSS, SLC6A8, SLC22A4, HMGB2, KCNK9, RNF208, SLC16A6, SH3YL1, TIPE1, SCYL1, BMI1, RAB39A, SLC17A7, KIF1C, PDP1, ANKRD9, CPLX1, PDGFC, ANK1, DBN1, RHBDL3, ARRDC1, HBA2, STK3, ARHGEF25,
POLR1D, SLC2A4RG, IGSF8, CHCHD7, ACACA, IMPDH1, NOC2L, SLC12A4, NRBP2, PLXND1, MRPL40, TRIM8, ABR, NFIB, ANKRD37, ABCB10, SAMD5, TMEM256, CARD10, BHLHE40, CDC40, RNPC3, ARRDC1-AS1, LCOR, PGGHG,
ADCY2, TARS3, TBC1D16, UTF1, USP30, MICALL2, CASK, PRKRA, CCM2, BEGAIN, SMG6, MPRIP, LY6H, SHOC2, MARVELD1, LPIN2, SPSB1, CHST15, KCNC3, RAE1, NT5DC2, TLK2, HES1, CACNA2D3, EPHA4,
CDV3, FBXL19, MOB3A, GPIHBP1, FOXN3, KIFC2, PRKACA, RILPL1, FBXO44, PRDM8, MAN1C1, ENAH, BBIP1, FUOM, DUX4L3, CHTF18, PPP1R13B, IL10RB, CTBP2, DOK7, DUSP1, ACTG1, ING2, SLC25A39, SIRT5,
LYNX1, ZNF7, JADE2, EOLA2, LDLRAD4, HSPA12B, HES2, LLGL2, B3GAT1, SCN8A, MAP3K21, VCY1B, AKT1, GPRIN2, DUSP10, URB2, GABRD, GPC1, TTC7B, DUX4L7, NALF2, MPG, EIF4E1B, MPPED1, PURG,
TMEM121B, PRKAR1B, WNT6, SFMBT1, PNMT, C11orf68, DCAKD, FAM78A, AJAP1, ESRRA, PIWIL1, BCAP31, PRPF40B, EPN1, PRKAA1, IGF2, TRIP10, DIP2C, PHKA2, MLLT6, IRS2, HNRNPA2B1, CEP57L1, SS18L1, RAP2A,
CASKIN2, IGF1R, DPEP1, FBH1, TMEM8B, MAP2K1, KCNQ1, INF2, CABP7, METTL21A, TBXAS1, LPAR1, ZBTB44, LRRC42, ADCY6, PTPN12, ZNF236, QSER1, SLC7A5, ADAMTS10, LRRC56, SAMD4B, LRRC45, TTYH3, WWC2,
EZR, FXYD7, CTBP1, ZMIZ2, MSL1, EVI5L, TGIF1, STKLD1, CAMK2N2, NCAPH2, CYSRT1, IQSEC2, GP1BB, CAV1, ATRAID, NKX2-2, CDH2, GABRE, ATXN7L3, PRSS27, PACS2, TMEM240, PTH1R, COL9A3, ANKRD13B,
CSNK2A2, VMAC, PSMD13, RGS10, UTP4, LMX1B, SLC30A1, SOX12, SHANK1, LITAF, PAOX, SPRY4, BHLHE41, MAP4K2, FBXL13, ARHGDIA, LCN8, RHOBTB2, JUN, MSL2, ADCY9, ALOX5, CDKN1C, TNS2, GLUL,
WNT7B, NFATC4, TPM2, KLK8, TMEM88, LRRC8D, CELF6, ATP1B1, MEGF8, PDE2A, UNKL, NME3, SH3GLB2, GRM2, C21orf58, SLC1A4, C1QL1, CDHR5, PKD1, LHX4, IGF2BP2, GM2A, CCDC136, PLEKHH3, DNMT3A,
P4HA2, LRFN4, RNH1, PEX10, LRRC3, SIRPA, NPAS4, ITGB1, BACE2, LNX2, ZNF524, ZIC2, MRPL39, CHD6, ATXN1, TMEM59L, ARC, HBM, RCOR3, TMEM253, SLC25A6, NTSR1, KLHL17, ZFTRAF1, KCTD11,
PDZD4, SLC67A1, ARID3B, SOX18, XKR4, PAXX, HERC5, WDR47, EZH2, PGAM1, TAMALIN, APOLD1, TMEM63B, PTCHD1, SLC66A2, CRIP2, ZNF618, RGS19, PPP4R4, FZD7, STON1, DMC1, ZNF547, B3GNT2, TACC3,
SPTBN1, SIK1, ZNRF3, VSTM2L, DNAJC22, NTF4, ATP1A1, DUX4L6, TSPYL2, SGTB, CAPN5, LMNTD2, COL11A2, TNIP2, TGIF2, SLC4A11, REST, FOXF2, TONSL, TSHZ1, BNIP3, AFDN, CBLN1, LMBR1, PPP2R5C,
ATN1, LEPR, KLF16, SCNN1D, ANKRD33B, ZNF664-RFLNA, NRN1, B4GALNT4, NUP50, TCERG1L, SRPK2, UVSSA, CNR1, NPHP3, LINGO1, PPP4R1, FRS3, FBXL12, CACNG8, TSEN34

Link: http://www.ncbi.nlm.nih.gov/gene/6667
